GeneRIF Biological Term Annotations
Organism: Homo sapiens
Source: Harmonizome
Statements describing functions of genes distilled from biomedical publications

FCAR, IGHA1 (cd89)
MED29, POU5F1, SRY, TSPY1 (intersex; An organism having both male and female sexual characteristics and organs.. A biological sex quality inhering in an organism or a population with both male and female sexual organs in one individual. (Experimental Factor Ontology, EFO_0001267))
EGFR, FGFR1, FLT3, KIT (ponatinib; A benzamide obtained by the formal condensation of the carboxy group of 3-(imidazo[1,2-b]pyridazin-3-ylethynyl)-4-methylbenzoic acid with the anilino group of 4-[(4-methylpiperazin-1-yl)methyl]-3-(trifluoromethyl)aniline. (Chemical Entities of Biological Interest Ontology, CHEBI_78543))
H4C16, PIH1D1 (pih1)
MIR374B, MYLK (mir374b)
FTCD, SCYL1, USO1 (cyclodeaminase)
FLT3, HBA1, HBA2, HBB, MECP2, SNCA (triplication)
MIF, SLC25A19 (flaccid)
AMBN, AMELX, CD63, FN1, ITGB1 (ameloblastin)
ACTG1, MRTFA (rpel)
FLG, ST14 (atrophoderma)
SLCO1B1, SLCO1B3 (glucuronic)
MIR491, MMP2, MMP9 (mir491)
HAS1, HAS2 (sihas1)
KCNQ1, TSC1 (fruste)
APP, CTNNB1, PTGER2 (morin; A pentahydroxyflavone that is 7-hydroxyflavonol bearing three additional hydroxy substituents at positions 2' 4' and 5. (Chemical Entities of Biological Interest Ontology, CHEBI_75092))
CNR1, OXT, SLC6A4 (happy)
LMNA, MTOR, PTGIR, RHEB (fti)
AHR, CD46, HMGA2, MYH9, USP2, USP6 (fasciitis)
APP, MMP16 (batimastat)
ERBB2, MIR342 (mir3425p)
LRRK2, TPH2 (studty)
TMPRSS11E, TMPRSS13 (desc1)
COMT, SLC6A4 (neurotic)
H1-4, HRH1, HRH2, HRH3, HRH4 (h14)
ESR1, F5, MTHFR, PGR (p045)
CCM2, PDCD10, STK24, STK25 (sok1)
ANKK1, DRD2, TP53 (tanning)
JAK1, ROCK1, STAT3 (phospho)
BCL9, PYGO1 (h3k4me)
